GO term: aminodeoxychorismate synthase activity
Species: Candida albicans SC5314
Database: Gene Ontology annotations
Description: Catalysis of the reaction: L-glutamine + chorismate = 4-amino-4-deoxychorismate + L-glutamate. It is composed of two enzymatic activities (which may be present on one or two polypeptides); the first is a glutaminase which yields ammonia from glutamine, releasing glutamate. The ammonia is used by the second activity which catalyzes the amination of chorismate to form 4-amino-4-deoxychorismate.
Identifier: GO:0046820
Synonyms: 4-amino-4-deoxychorismate synthase activity
Parent terms: is a transaminase activity
Aspect: molecular function
Evidence codes: IBA biological aspect of ancestor

Genes annotated directly (1):
- ABZ1 (4-amino-4-deoxychorismate synthase): enables, IBA
